clathrin light chain binding
Schizosaccharomyces pombe, Gene Ontology annotations

Binding to a clathrin light chain.

Identifier: GO:0032051
Parent terms: is a clathrin binding
Aspect: molecular function
Evidence codes: IBA biological aspect of ancestor; IEA electronic annotation

Genes annotated directly (1):
- chc1 (clathrin heavy chain Chc1): enables, IEA; IBA
